Organism: Homo sapiens
Source: Harmonizome dataset Pathway Commons Protein-Protein Interactions
Set type: interacting protein
Association: protein-protein associations from low-throughput or high-throughput protein-protein interaction data
Measurement: association by data aggregation

Genes (20):
- HNF1A (HNF1 homeobox A)
- RBBP6 (RB binding protein 6, ubiquitin ligase)
- CLEC4G (C-type lectin domain family 4 member G)
- SYVN1 (synoviolin 1)
- HNF4A (hepatocyte nuclear factor 4 alpha)
- HSP90AA1 (heat shock protein 90 alpha family class A member 1)
- FBXO6 (F-box protein 6)
- TG (thyroglobulin)
- ASGR2 (asialoglycoprotein receptor 2)
- HIVEP1 (HIVEP zinc finger 1)
- HSPA5 (heat shock protein family A (Hsp70) member 5)
- EDEM1 (ER degradation enhancing alpha-mannosidase like protein 1)
- APP (amyloid beta precursor protein)
- VKORC1 (vitamin K epoxide reductase complex subunit 1)
- DHFR (dihydrofolate reductase)
- ITGA1 (integrin subunit alpha 1)
- NLK (nemo like kinase)
- CERS2 (ceramide synthase 2)
- HSP90B1 (heat shock protein 90 beta family member 1)
- CANX (calnexin)

Gene list: ASGR1
asialoglycoprotein receptor 1. This gene encodes a subunit of the asialoglycoprotein receptor. This receptor is a transmembrane protein that plays a critical role in serum glycoprotein homeostasis by mediating the endocytosis and lysosomal degradation of glycoproteins with exposed terminal galactose or N-acetylgalactosamine residues. The asialoglycoprotein receptor may facilitate hepatic infection by multiple viruses including hepatitis B, and is also a target for liver-specific drug delivery. The asialoglycoprotein receptor is a hetero-oligomeric protein composed of major and minor subunits, which are encoded by different genes. The protein encoded by this gene is the more abundant major subunit. Alternatively spliced transcript variants encoding multiple isoforms have been observed for this gene. [provided by RefSeq, Jan 2011] (NCBI Entrez Gene Database, 432)
Link: http://www.ncbi.nlm.nih.gov/gene/432
